Organism: Rattus norvegicus
Source: Gene Ontology annotations
Aspect: biological process
Evidence codes: IBA biological aspect of ancestor; IDA direct assay; IEA electronic annotation; IMP mutant phenotype; ISO sequence orthology; ISS sequence or structural similarity

Genes annotated directly (27):
- Adora2a (adenosine A2a receptor): involved in, IMP PMID:15297571
- Adrb1 (adrenoceptor beta 1): involved in, IDA PMID:19133992
- Adrb2 (adrenoceptor beta 2): involved in, IDA PMID:12514203; IDA PMID:19133992
- Agt (angiotensinogen): involved in, IDA PMID:21423294
- Ank2 (ankyrin 2): involved in, IEA; ISO
- Cacna1d: involved in, IDA PMID:21859974
- Cacna1g: involved in, IMP PMID:17172292
- Cacna2d1: acts upstream of or within, ISO | involved in, ISO
- Casr (calcium-sensing receptor): acts upstream of or within, ISO | involved in, IBA; IEA
- Cckar (cholecystokinin A receptor): involved in, IDA PMID:11207382
- Cxcl12 (C-X-C motif chemokine ligand 12): involved in, IDA PMID:18671738
- Cxcr4 (C-X-C motif chemokine receptor 4): involved in, IMP PMID:12864967; IEA
- Gja1 (gap junction protein, alpha 1): involved in, IMP PMID:16878174
- Glp1r (glucagon-like peptide 1 receptor): involved in, IMP PMID:10446905
- Gnai2 (G protein subunit alpha i2): involved in, IDA PMID:10639178
- Igf1 (insulin-like growth factor 1): involved in, IDA PMID:16763033
- Oprd1 (opioid receptor, delta 1): involved in, IMP PMID:10493735
- P2ry12 (purinergic receptor P2Y12): involved in, IMP PMID:15579146
- Pln (phospholamban): involved in, ISS; IEA; ISO
- Rgs4 (regulator of G-protein signaling 4): involved in, IDA PMID:16699510
- Rhoa (ras homolog family member A): involved in, IMP PMID:17558400
- Slc8a1 (solute carrier family 8 member A1): involved in, IMP PMID:15774479; IMP PMID:16679322
- Sln (sarcolipin): involved in, ISS
- Stim1 (stromal interaction molecule 1): involved in, ISS; ISO
- Tmx1 (thioredoxin-related transmembrane protein 1): involved in, IEA; ISO
- Trpc4 (transient receptor potential cation channel, subfamily C, member 4): involved in, IMP PMID:12381092
- Vdr (vitamin D receptor): involved in, IDA PMID:18353900

Genes annotated directly: involved in, IEA (5):
- Jph4 (junctophilin 4)
- Vom2r48 (vomeronasal 2 receptor, 48)
- Vom2r49 (vomeronasal 2 receptor, 49)
- Vom2r50 (vomeronasal 2 receptor, 50)
- Vom2r51 (vomeronasal 2 receptor, 51)

Genes annotated directly: acts upstream of or within, ISO (7):
Rcvrn, Cacna1b, Catsper1, P2rx1, Cav3, Bcl2, Best1

Genes annotated directly: involved in, ISO (4):
Grin3b Sri Epb41 Orai1

Further genes annotated to more specific terms (231):
Abl1, Ace, Adcyap1r1, Adra2a, Afg3l2, Agtr1a, Ahr, Akap5, Akap6, Akt1, Aplnr, Aqp2, Arrb2, Asph, Atg5, Atp1a2, Atp1b1, Atp2a1, Atp2b1, Atp2b2, Atp2c2, Bak1, Bax, Bdkrb1, Bin1,
Bmp4, Cacna1c, Cacnb1, Cacnb2, Cacng1, Cacng6, Calca, Calm1, Calm2, Calm3, Calml3, Camk2a, Camk2d, Capn3, Cask, Casq1, Casq2, Cav1, Cbarp, Ccl2, Ccl3, Ccl4, Ccl5, Ccr1, Cd19,
Cd4, Cd84, Cemip, Chd7, Chrna4, Cldn16, Clic2, Coro1a, Cracr2a, Creb3, Crh, Crhr2, Ctnnb1, Cx3cl1, Cxcl10, Cxcl11, Cxcl9, Cxcr3, Cyba, Dbi, Dhrs7c, Diaph1, Dmd, Drd1, Dspp,
Dysf, Ednra, Efhb, Egf, Epo, Eppin, F2, F2r, F2rl3, Fbxo11, Fcrl5, Ffar1, Fkbp1a, Fkbp1b, Fmr1, Fyn, G6pd, Gcg, Gimap5, Gjc2, Gnao1, Gper1, Gpr39, Gramd2a, Grin1,
Grm6, Gstm2, Gstm7, Gsto1, Hcrt, Hes1, Homer1, Homer2, Homer3, Hrc, Icam1, Il13, Inpp5k, Isl1, Itgb3, Itpr1, Jak3, Kcnk16, Kcnn4, Lgals3, Lhcgr, Lilra5, Lime1, Lpar3, Lyn,
Mchr1, Mcub, Mettl21c, Mir1, Mir101a, Mir133a1, Mir1a-1, Mir200c, Mir208a, Mir208b, Mir21, Mir322, Mir322-2, Mir34a, Mir499a, Mrln, Ms4a1, Ms4a2, Mylk, Nfatc3, Ngf, Nol3, Nos1, Nos1ap, Nos3,
Nppa, Npsr1, Ntsr1, Oga, P2rx4, P2rx5, P2rx7, P2ry6, Pacsin3, Pawr, Pde4b, Pde4d, Pdgfb, Pdgfrb, Pdpk1, Pik3cg, Pla2g1b, Plcg1, Plp1, Plpp4, Pml, Prkce, Prkd1, Prnp, Psen2,
Ptgdr2, Ptger3, Ptgs2, Ptk2b, Ptpn22, Ptpn6, Rapgef3, Rem1, Rgs9, Ryr2, Saraf, Selenon, Semg1, Serpine1, Sestd1, Slc25a23, Slc30a1, Slc8b1, Snca, Spg11, Spg7, Spink1, Stc1, Stc2, Stim2,
Sumo1, Tgfb1, Tgfb2, Thy1, Tmbim6, Tmc1, Tmc2, Tmem38a, Tmem38b, Tor2a, Trdn, Trpc1, Trpc3, Trpc6, Trpv2, Trpv3, Tspan13, Tspan18, Tspo, Ubash3b, Ubqln1, Ubr3, Ucn, Ucp2, Usp2,
Vdac1, Wfs1, Wnk3, Xcl1, Ywhae, Zfas1

GO term: regulation of calcium ion transport
Any process that modulates the frequency, rate or extent of the directed movement of calcium ions into, out of or within a cell, or between cells, by means of some agent such as a transporter or pore.
Identifier: GO:0051924
Synonyms: regulation of calcium transport
Parent terms: is a regulation of metal ion transport
Regulates: regulates calcium ion transport
Child terms with annotated genes: negative regulation of calcium ion transport (65); positive regulation of calcium ion transport (116); regulation of calcium ion import (50); regulation of calcium ion import into sarcoplasmic reticulum (4); regulation of calcium ion transmembrane transport (164); regulation of store-operated calcium entry (19)
